Increased Male Germ Cell Apoptosis MP:0014052
Mus musculus, Enrichr library MGI Mammalian Phenotype Level 4 2024

Set type: genes associated with a phenotype
Resource: http://www.informatics.jax.org/

Genes (137):
- Cyp19a1 (cytochrome P450, family 19, subfamily a, polypeptide 1)
- Spata22 (spermatogenesis associated 22)
- Cit (citron)
- Tdrd1 (tudor domain containing 1)
- Mir202 (microRNA 202)
- Bmp8a (bone morphogenetic protein 8a)
- Brd7 (bromodomain containing 7)
- Brme1 (break repair meiotic recombinase recruitment factor 1)
- Tex19.1 (testis expressed gene 19.1)
- Btbd18 (BTB domain containing 18)
- Ythdc2 (YTH domain containing 2)
- C14ORF39
- Cnot7 (CCR4-NOT transcription complex, subunit 7)
- Pramex1 (PRAME like, X-linked 1)
- Gtf2a1 (general transcription factor II A, 1)
- Msh5 (mutS homolog 5)
- Hspa4 (heat shock protein family A (Hsp70) member 4)
- Tdrd9 (tudor domain containing 9)
- Eif4g3 (eukaryotic translation initiation factor 4 gamma, 3)
- RHOXF1
- Zfp541 (zinc finger protein 541)
- Ybx2 (Y box protein 2)
- Ehd1 (EH-domain containing 1)
- Dcaf17 (DDB1 and CUL4 associated factor 17)
- Pea15a (proliferation and apoptosis adaptor protein 15A)
- Hoxa11 (homeobox A11)
- Kdm3a (lysine (K)-specific demethylase 3A)
- Pot1a (protection of telomeres 1A)
- Setx (senataxin)
- Lancl1 (LanC (bacterial lantibiotic synthetase component C)-like 1)
- Actl7b (actin-like 7b)
- Hmga2 (high mobility group AT-hook 2)
- Zmym3 (zinc finger, MYM-type 3)
- Rbm5 (RNA binding motif protein 5)
- Cfap65 (cilia and flagella associated protein 65)
- Ptp4a2 (protein tyrosine phosphatase 4a2)
- Ranbp9 (RAN binding protein 9)
- Ddx4 (DEAD box helicase 4)
- Tesmin (testis expressed metallothionein like)
- Meiob (meiosis specific with OB domains)
- Brdt (bromodomain, testis-specific)
- Pold3 (polymerase (DNA-directed), delta 3, accessory subunit)
- Rpl10l (ribosomal protein L10-like)
- Hipk4 (homeodomain interacting protein kinase 4)
- Mov10l1 (Mov10 like RISC complex RNA helicase 1)
- Hsp90aa1 (heat shock protein 90, alpha (cytosolic), class A member 1)
- Ccna1 (cyclin A1)
- Meig1 (meiosis expressed gene 1)
- Piwil2 (piwi-like RNA-mediated gene silencing 2)
- Cul4a (cullin 4A)
- Bsg (basigin)
- Limk2 (LIM domain kinase 2)
- Dmrtc2 (doublesex and mab-3 related transcription factor like family C2)
- Cdkn2d (cyclin dependent kinase inhibitor 2D)
- C3ORF62
- Mtmr14 (myotubularin related protein 14)
- Fanca (Fanconi anemia, complementation group A)
- Ago4 (argonaute RISC catalytic subunit 4)
- Bax (BCL2-associated X protein)
- Hip1 (huntingtin interacting protein 1)
- Rbmxl2 (RNA binding motif protein, X-linked-like 2)
- Spast (spastin)
- Syce1 (synaptonemal complex central element protein 1)
- Nr1h3 (nuclear receptor subfamily 1, group H, member 3)
- Nfe2l2 (nuclear factor, erythroid derived 2, like 2)
- Sirt1 (sirtuin 1)
- Etv5 (ets variant 5)
- Egr4 (early growth response 4)
- Pum1 (pumilio RNA-binding family member 1)
- Bmp8b (bone morphogenetic protein 8b)
- MORC2
- Meiosin (meiosis initiator)
- Pick1 (protein interacting with C kinase 1)
- Cry1 (cryptochrome circadian regulator 1)
- Cpeb1 (cytoplasmic polyadenylation element binding protein 1)
- Arsa (arylsulfatase A)
- Stx2 (syntaxin 2)
- Foxa3 (forkhead box A3)
- Psme4 (proteasome (prosome, macropain) activator subunit 4)
- Fancm (Fanconi anemia, complementation group M)
- Kif18a (kinesin family member 18A)
- Lhcgr (luteinizing hormone/choriogonadotropin receptor)
- Lgals3 (lectin, galactose binding, soluble 3)
- Hspbp1 (HSPA (heat shock 70kDa) binding protein, cytoplasmic cochaperone 1)
- Fbxo24 (F-box protein 24)
- Kctd19 (potassium channel tetramerisation domain containing 19)
- Ube2b (ubiquitin-conjugating enzyme E2B)
- Nkapl (NFKB activating protein-like)
- Ddx25 (DEAD box helicase 25)
- Sox30 (SRY (sex determining region Y)-box 30)
- Mcph1 (microcephaly, primary autosomal recessive 1)
- C1ORF146
- Ar (androgen receptor)
- Sycp2 (synaptonemal complex protein 2)
- Safb (scaffold attachment factor B)
- Hormad1 (HORMA domain containing 1)
- Mael (maelstrom spermatogenic transposon silencer)
- Hadh (hydroxyacyl-Coenzyme A dehydrogenase)
- Fancb (Fanconi anemia, complementation group B)
- Tdrd7 (tudor domain containing 7)
- Kpna6 (karyopherin subunit alpha 6)
- Myc (Myc proto-oncogene, bHLH transcription factor)
- Fbxo43 (F-box protein 43)
- Zfp628 (zinc finger protein 628)
- Tcfl5 (transcription factor-like 5 (basic helix-loop-helix))
- Tdrd6 (tudor domain containing 6)
- Chtf18 (CTF18, chromosome transmission fidelity factor 18)
- Meioc (meiosis specific with coiled-coil domain)
- Bmi1 (Bmi1 proto-oncogene, polycomb ring finger)
- Atat1 (alpha tubulin acetyltransferase 1)
- Tas1r1 (taste receptor, type 1, member 1)
- Rfx2 (regulatory factor X, 2 (influences HLA class II expression))
- Cep250 (centrosomal protein 250)
- Stag3 (STAG3 cohesin complex component)
- Tasp1 (taspase, threonine aspartase 1)
- Fanci (Fanconi anemia, complementation group I)
- Csnk2a2 (casein kinase 2, alpha prime polypeptide)
- Tbpl1 (TATA box binding protein-like 1)
- Exo1 (exonuclease 1)
- Bcl2l2 (BCL2-like 2)
- Bcl6 (B cell leukemia/lymphoma 6)
- Scml2 (Scm polycomb group protein like 2)
- Galnt3 (polypeptide N-acetylgalactosaminyltransferase 3)
- Gpat2 (glycerol-3-phosphate acyltransferase 2, mitochondrial)
- Papolb (poly (A) polymerase beta (testis specific))
- Terb1 (telomere repeat binding bouquet formation protein 1)
- Slc25a31 (solute carrier family 25 (mitochondrial carrier; adenine nucleotide translocator), member 31)
- Tsc22d3 (TSC22 domain family, member 3)
- Zbtb16 (zinc finger and BTB domain containing 16)
- Ehd4 (EH-domain containing 4)
- Tsks (testis-specific serine kinase substrate)
- Cd59a (CD59a antigen)
- Gal3st1 (galactose-3-O-sulfotransferase 1)
- Mybl1 (Myb proto-oncogene like 1)
- Gtsf1 (gametocyte specific factor 1)
- Prdx4 (peroxiredoxin 4)
- Ndufa13 (NADH:ubiquinone oxidoreductase subunit A13)
